DGIdb Drug Targets 2026
Organism: Homo sapiens
Source: Harmonizome
Sets of proteins targeted by drugs by data aggregation

ATROPINE METHYLBROMIDE: AR
SERUM AMYLOID A: FPR2
LIDORESTAT ANHYDROUS: AKR1B1
HARMINE HYDROCHLORIDE: RAD54L, CXCL8, ATAD5, NFE2L2, EHMT2
TRITON X: RORC, NFE2L2, AR
T16AINH-A01: ANO1
APRACLONIDINE HYDROCHLORIDE: ADRA2B, ADRA2A, ADRA2C
PHENOXYCARB: NFE2L2, AR
A-908292: ACACB
TARIQUIDAR: ABCG2, ABCB1
BW-A1433: ADORA2B, ADORA3
LUVOMETINIB: NRAS, BRAF
AZ505: SMYD2
TOCERANIB: PDGFRA, FGFR1, KDR
SCHISANHENOL: ATM
BAY 60-6583: ADORA2B, ADORA1, ADORA3, ADORA2A
SULFANITRAN: GBA1, HPGD
BARDOXOLONE: KEAP1, NFKB1, PPARG
NAFTOPIDIL DIHYDROCHLORIDE: BAZ2B
MLS000536924: ALOX15B
NEOSTIGMINE METHYLSULFATE: ACHE, NFE2L2
5-LOX ACTIVATING PROTEIN: ALOX5
PF-4191834: ALOX5
BETAXOLOL HYDROCHLORIDE: ADRB1, EHMT2
ISOQUERCETIN: ALPI, ALPL, GAA, POLB, KDM4E, EHMT2
ODANACATIB: CTSZ, CTSK, CTSS
AGL 2043: PDGFRB, FLT3
VANUTIDE CRIDIFICAR: APP
ENALAPRILAT ANHYDROUS: ACE
RO 25-1553: ADCYAP1R1, VIPR2, VIPR1
